Set: DPF3
Species: Homo sapiens
Database: Enrichr library huMAP
Set type: proteins that physically interact with the named protein or belong to its complex
Resource: http://proteincomplexes.org/

Genes (10):
ACTL6A ARID1A BCL7B BRD7 SMARCA2 SMARCA4 SMARCD2 SMARCD3 SMARCE1 SS18L1
